Set: Cytomegalic inclusion disease
Species: Homo sapiens
Database: Enrichr library Rare Diseases AutoRIF ARCHS4 Predictions
Set type: genes associated with a disease
Resource: https://amp.pharm.mssm.edu/geneshot/

Genes (200):
ADA2, ADAM8, ADCY7, ADGRE2, ADGRE5, ADORA2A, AKNA, AMPD3, AOAH, AP5B1, APBB1IP, APOBR, APOL3, ARAP1, ARHGAP25, ARHGAP27, ARHGAP30, ARHGAP4, ARHGAP45, ARHGEF1, ARID5A, ARPC1B, ARRB2, BCL3, C3AR1,
C5AR1, CASP4, CCR1, CCR5, CD274, CD4, CD40, CD48, CD53, CD68, CDC42SE1, CMPK2, CORO1A, CSF2RB, CSK, CTSS, CTSZ, CYBA, CYTH1, CYTH4, DHX58, DOCK2, EFHD2, EHD1, ELF4,
EMILIN2, EPSTI1, FCER1G, FCGRT, FERMT3, FGR, FMNL1, GBP2, GMIP, GNAI2, GPR132, GPR84, GPSM3, GRAMD1A, GRK2, GRN, HCK, HCLS1, HELZ2, HLA-A, HLA-B, HLA-DRB1, HLA-E, ICAM1, IFI30,
IFI35, IL10RA, IL4R, IRF1, IRF5, IRF7, IRF9, ISG20, ITGAX, JAK3, LAPTM5, LCP1, LCP2, LGALS9, LILRA6, LILRB1, LILRB2, LILRB3, LILRB4, LITAF, LRRC25, LSP1, LYN, MAN2B1, MGAT1,
MOB3A, MPEG1, MX1, MX2, MYD88, MYO1F, MYO1G, MYO9B, NCF1, NCF1B, NCF1C, NCF2, NCF4, NCKAP1L, NFKB1, NFKB2, NFKBIE, NINJ1, NLRC5, NOD2, OAS1, OAS2, OASL, OGFR, OSCAR,
PARP10, PARP12, PARP14, PARVG, PIK3AP1, PIK3CD, PIK3R5, PILRA, PLAUR, PLCB2, PLEKHO1, PLEKHO2, PPM1M, PPP1R18, PRKCD, PTAFR, PTK2B, PTPN6, RAC2, RASAL3, RASSF5, RELB, RHBDF2, RHOG, RIN3,
RNF19B, RPS6KA1, RUNX3, SASH3, SBNO2, SECTM1, SELPLG, SH3BP1, SIGLEC1, SIGLEC9, SIPA1, SIRPA, SLAMF1, SLAMF7, SLC15A3, SLC43A2, SMAP2, SPI1, SQOR, STAT5A, STAT6, STX11, STXBP2, TAP1, TBXAS1,
TCIRG1, TFEB, TGFB1, THEMIS2, TICAM1, TLR2, TLR8, TNFAIP2, TNFAIP8, TNFRSF14, TNFRSF1B, TNIP1, TRAF1, TRIM22, TRIM25, TYK2, TYMP, TYROBP, UNC93B1, VASP, VAV1, VSIR, WAS, WIPF1, ZC3H12A
